Organism: Homo sapiens
Source: ChEA3 tissue library, adipose
Content: genes co-expressed with the factor in samples of this tissue

Co-expressed genes (300):
ALMS1, CPLANE1, KMT2C, VPS13B, BDP1, MBD5, ASH1L, CCDC169, KDM5A, KIAA0825, ZNF236, NF1, RP11-9J18.1, RP1-76C18.1, CEP350, ZNF91, BIRC6, ANKRD17, VPS13D, SHPRH, RP11-536C10.3, ZBED6, MYCBP2, ADAM32, RDH16,
CHP2, XRCC2, RP11-454F8.2, HELZ, CHD6, HECTD4, RP11-484L7.2, SMG1P3, ALG11, HUWE1, TPH2, NBEAL1, MED13, WDFY3, DST, KMT2A, CDK12, TIGD1, TUT4, ZNF782, ZNF609, ERVW-1, PHF3, TCAF2, CHD9,
ATAD2B, RP11-274B21.1, MDN1, LPP, GIGYF2, CCDC171, MACF1, USF3, UTRN, PCNT, CLASP1, HERC1, FBXO15, CTCFL, BAZ2B, RP11-386I23.1, ZNF562, TULP4, DDHD1, PCDHGA8, FCRL5, EFCAB6, ZNF460, ERCC6L2, NRDE2,
ZNF264, RLIMP1, NOTCH2NLA, RP11-15J10.8, SPATA31G1, NOPCHAP1, TET1, AGO3, RP11-216N14.7, UBR4, SMG1, ACSM2A, ZNF814, SRD5A1, AKAP9, EPPIN, KIF1B, BRD10, CCDC30, TMPPE, GADL1, ZNF141, CBX5, ZNF471, RP11-124L9.2,
PATE4, HERC2, DIP2C-AS1, KIAA0586, CFL1P1, RP11-646I6.3, SMAD2, ERC1, ZNF81, ZNF442, HIVEP1, CYP20A1, EP300, POTEC, SLC22A25, RALGAPA1P1, MPV17L, MTRFR, FBXL20, CDC42BPA, AFG2A, BPTF, RREB1, SLFN12L, PRDM5,
SYNE2, HTN1, AC008072.1, CCDC144BP, INVS, PCDHGB8P, MCM9, TNRC6B, SMG1P1, TAS2R30, RP11-453N18.1, TEX9, PLEKHA5, RP11-749H20.3, ZFYVE26, FOXK1, CCDC144A, FAM193A, BTBD18, CTD-2554C21.2, SPG11, PTPRS, SBNO1, CCDC141, CSMD3,
KCNV1, QSER1, USP34, C4BPB, NFX1, FBXL2, CFAP251, IGFL4, POFUT3, AAK1, RP11-203I2.2, BCAS3, ZFHX4, SZT2, SLC60A2, RELL1, HOOK3, PDE6A, SPINK9, ANKRD20A19P, EFCAB5, LHFPL5, DPY19L2P2, KANSL1, MGA,
PTPN14, TMEM14EP, TSEN2, ZNF480, TOR1AIP2, ATP10B, DDX18P1, CNOT4, PCM1, SCAPER, INO80C, HIPK2, CCDC122, NCOR1, CYP3A5, C12orf60, PCDH9, SETX, APLF, PEAK1, UGT1A1, MKRN5P, NIPBL, AKR1B15, SPEN,
CLOCK, PUS7L, TRRAP, PRRC2C, ANKRD36B, BLTP1, CNKSR3, RP11-254B13.4, GLB1L3, AP002962.1, SCLT1, ZNF587B, MYLK3, ZNF484, RP11-10O17.1, CLEC16A, RGPD5, RNF213, PRDX3P4, ICE1, BOD1L1, MEGF11, NPAT, ZNF670-ZNF695, EYS,
PCDHGA6, SERPINA10, CRYBG3, KAT6A, TREH, AC092881.1, VPS13C, ABI2, SMG1P5, RANBP2, MAGI2, INSYN2A, ASB3, USP9X, RIF1, SPATA6L, ARID1B, ZNF808, OTULIN, AC073333.1, TAS2R19, REL, CFAP69, AP000769.1, RAD51B,
SCART1, ZBTB37, SHISA9, ESR2, CSPP1, SPDYE16, SFT2D2, DLEU1, HSPD1P11, YBX1P3, KYNU, TRIP11, TET2, AC096949.1, ADGB, CREBBP, UBR5, CCDC7, MAML2, DYNC1H1, ZNF714, ZNF292, SPICE1, TCF20, MLH3,
RPAP2, ETF1P2, TFPI, APC, POU5F2, CCSER1, SRMP2, DNAH7, ZNF708, TSPAN19, TAS2R13, JMJD1C, TBC1D32, NFIA, DDX18P5, LCLAT1, ZNF800, DDX3P1, RALGAPA1, GOLGB1, GSTO2, CAP2P1, RP11-288K12.1, RP11-188C12.2, PCDHGB9P

Transcription factor: ZNF407 (zinc finger protein 407)
